Organism: Homo sapiens
Source: ChEA3 tissue library, lymphatic
Content: genes co-expressed with the factor in samples of this tissue

Co-expressed genes (300):
PALMD, RAMP2, CD34, MSRB3, CCL2, TCEAL4, LHFPL6, OLFML3, RHOJ, RAPGEF4, IQCJ-SCHIP1, RIPPLY2, DNAJC5G, COLEC12, PLA2G4A, CFL2, IER3, SBDS, CAV2, FOXC2, ENTREP1, NRN1, PMP22, ECSCR, ARHGEF15,
SELP, MYLKP1, CXCL2, SCARA3, FILIP1L, ABI3BP, TMOD1, ERG, PDGFC, TCF7L1, OGN, EMCN, CYP4X1, CX3CL1, GLT8D2, HRCT1, NEXN, GLRB, FBXL7, SGCE, CFD, TUBAL3, GDF3, FMOD, EDN1,
OMD, GPRC5B, FERMT2, SFRP1, MYOC, MFAP4, MGP, TCEAL3, SCNN1B, HBEGF, KLF4, PLA1A, ACKR3, PDLIM3, CCN5, CCN1, PALM, MXRA7, TRIM54, AC009336.19, NACAD, XG, KITLG, FOXC1, SNCG,
BCL2L2, NUDT4, SLC30A3, LAPTM4A, PLN, CRTAP, DLC1, GINM1, HOXD8, DSTN, FAM180B, MAPK3, APOD, SMIM10, ECM2, DNAJC18, PRKAA2, INPP1, LEPR, DOK5, RAMP3, SNCAIP, PLPP3, CHSY1, NXPH3,
DCN, SH3D19, MFAP5, OSR2, LEPROT, ANGPTL1, CD9, TMEM47, PCDHB7, NGF, PLAC9, CPXM2, GDF10, SCHIP1, AC005251.3, TPM1, GSTM5, ANGPTL2, AC003682.17, PCDHB4, THBD, RP11-481H12.1, PROCR, ROBO3, RADIL,
CPE, PDLIM1, SOD3, SORBS1, TMEM252, ARAP3, IGFBP6, CHMP3, GADD45B, RP1-278E11.3, PI16, ANGPTL5, PPP2CB, EFNB2, PDE1A, HERC2P9, TBX18, BMERB1, AC013461.1, SCARA5, CASQ2, SGK1, PLCXD3, CRTAC1, FAXDC2,
PRELP, CYB5R3, MEOX2, PTGS2, CRYAB, NPTN, IL33, CTSK, RPL23AP48, GATA2, TCEAL1, HPSE2, SCN3B, TPPP3, ADAM33, SYNPO, DNAJB5, GPC3, CCDC3, ARL2, DPT, YBX3, VAMP3, PRRG1, CNRIP1,
CHRDL1, DCAF12L2, SEPTIN10, TEAD2, PDZRN3, ALDH1A2, HSPB3, DCTN6, FXYD1, GPR4, DYNLT5, TM4SF1, PARVA, ADGRA2, VEGFD, PHLDB2, ACKR4, PRKAG2, SMOC2, ATP1A2, A4GALT, HIGD1AP11, TSPAN18, PLAAT1, TNXB,
ANKRD29, PODN, VIT, TMEM109, HMGCLL1, GJA4, THRA, LRRC70, CSGALNACT1, MMP27, C1QTNF2, KLF11, CYBRD1, EMP1, FHL1, TGFB2, SGCB, CAP2, SULF2, TRIB1, C1QTNF1, PGM5, LGALSL, PCDHGB7, HSPB8,
HOXD9, CNN1, IQCK, RRAD, MYOCD, TGFB1I1, EFEMP2, ADGRL3, EOGT, NFIX, EGR1, DBNDD2, SGIP1, AOC3, TPM2, SPEG, ERLEC1, JCAD, LMX1A, AC104843.3, BCAM, MYLK, IRAG1, RND3, RERG,
FHL2, PPP1R14A, RASL12, PLA2G5, SH3BGR, EDIL3, ZSCAN4, HMGN1P18, TMEM35A, NMNAT2, CCDC149, BST1, AQP1, PHYHIP, TENT5B, FOXP2, MAOB, PTCHD3, SLMAP, PDGFRL, TGFA, BMP4, C1QTNF7, SEPTIN5, SOCS3,
ZFPM2, MANSC1, HES1, LGALS3, SBSPON, ACTA2, DOCK6, LOX, SSH1, CTC-232H10.1, CCN3, KANK2, RAB9B, FBLIM1, COX7A1, TCEAL9, CLEC3B, RASSF10, TMEM43, CXCL14, NBL1, HAS3, KLF9, HSPB2-C11orf52, GIPC3

Transcription factor: SOX7 (SRY-box transcription factor 7)
